Organism: Homo sapiens
Source: Harmonizome dataset GAD Gene-Disease Associations
Set type: disease
Association: gene-disease associations curated from genetic association studies
Measurement: genetic association by data aggregation from genome-wide association and other genetic association studies

Genes (9):
CYP1A1, CYP2E1, EPHX1, GSTM1, GSTP1, GSTT1, NAT2, NQO1, UGT1A1

Set: 1-hydroxypyrene, urinary
disease cluster belonging to disease group metabolic (Genetic Association Database)
